Set: PARP
Species: Homo sapiens
Database: Harmonizome dataset MotifMap Predicted Transcription Factor Targets
Set type: transcription factor
Association: target gene-transcription factor associations predicted using known transcription factor binding site motifs
Measurement: association by computational motif search

Genes (239):
GUCY2F, H3P6, MINDY1, SKIC3, PRDM1, REPIN1, ABCD3, DMC1, SPATS1, STK32A, FANCD2, NFIA, PADI2, MIR4714, MARCHF11, LTBP3, C1QTNF7, SDCBP2-AS1, ST3GAL3, LY6G6C, NFATC3, RFX3, RBM17, AVP, ZBTB38,
SF1, TGM1, ITGA11, FAR1, OR6K6, MIGA2, PLA2G15, TTC23L, NR5A2, CD86, KRT86, MT-TA, TRIM44, NCOR1, CCDC158, KCTD6, ERC1, SYT17, COG5, SLIRP, CTXN2, SLC4A1AP, GLYCTK, ADGRF1, C1QL2,
COL4A2, PRSS23, BFAR, DCHS2, DCLRE1C, PDGFRA, KLRK1, RPS16P5, NBEA, MCTP2, LAMB3, PSMB5, SUPT6H, CCDC175, SLN, ZNF280D, RBM15, GPSM2, BMPR1B, TBC1D2B, MIR548H3, DNAH6, RBAK-RBAKDN, WDPCP, ITPRID1,
TCEAL5, HSPBAP1, ARL4C, TSLIG2, ZNF473, HIVEP3, PALS1, C6, HS6ST2-AS1, GABRA2, SCUBE3, CLEC16A, PNPLA1, COBLL1, GLMP, ALG6, LRRC39, BRAP, CCDC28B, FGF11, HNRNPU, ZC3H10, ARHGEF10L, MRPS26, C9orf72,
ANTXR2, TEAD1, TACC2, CASS4, DACH1, TACC1, MYO1B, ABCG1, PIK3IP1, MIR1231, PPP6R3, VDAC2, PIGT, GRM7, OLIG3, GMPR2, SSRP1, FNIP2, RBAK, PSKH1, ARHGEF10, IGFBP7, MAOB, ERCC6L2-AS1, PPARGC1A,
RNF181, ULK4, PRND, HOTAIRM1, SERPINB2, LOC100505666, ROPN1L-AS1, MIR4255, SMG7-AS1, LOC729970, PABIR3, KHDC4, KLRC4-KLRK1, OR56A4, CRYBG1, PRPF3, PCDHGB3, SYTL2, ASXL1, TFAP2C, AKAP7, SLC12A1, LIPN, UTP6, UCHL5,
TIMM17A, FYCO1, WIPF1, NDUFB9, SFRP4, NXT2, FBLN7, TMEM92, ACSM3, SYT16, FRAS1, H4C8, EPHB6, KAT6B, LOC728392, RD3L, SP140, GGCT, CD36, PEPD, VAC14, ITPR2, DLGAP1, MAGI2-AS2, EGR2,
GGTA1P, ANKRD17, KCNB1, HEATR5A, CREB3, TMEM183A, CEP128, KIF20A, SEC16B, PLA2G7, RB1CC1, TCP11L2, MLLT10, DENND1A, MAFG-AS1, SOX30, ZNF382, INPP5B, EIF4G1, AQR, IDH2, TNFAIP1, HRCT1, OFD1, NME7,
PTPDC1, TRIM46, MIR4680, ZBTB25, ADGRG5, RGS12, CAST, TBC1D8B, TMEM106B, MRAP, ZNF677, MIR4755, ILDR1, LOC154872, ESRG, IL1B, CD58, GC, MYOM3, MIR4432, SPSB4, ERCC2, MIR4265, LRCH3, FRZB,
EXOC6B, MTREX, CFAP161, ZNF449, PDYN, GIPC1, NUDT10, CNGA1, GNPDA2, QSER1, ACOT9, DNAH11, NUAK2, TNKS
